Structure: pericyte
Species: Danio rerio
Database: Alliance of Genome Resources curated wild-type expression
Description: An elongated, contractile cell found wrapped about precapillary arterioles outside the basement membrane. Pericytes are present in capillaries where proper adventitial and muscle layer are missing (thus distinguishing this cell type from adventitial cells). They are relatively undifferentiated and may become fibroblasts, macrophages, or smooth muscle cells.
Identifier: ZFA:0009112
Synonyms: pericytes; perivascular cell
Parent terms: is a mural cell
Aspect: zebrafish anatomy

Genes expressed here (9):
- gadd45aa (growth arrest and DNA damage inducible alpha a): (Larval:Protruding-mouth, RT-PCR) PMID:40097701
- foxc1b (forkhead box C1b): (Hatching:Long-pec, RNA in situ) PMID:34400136
- tp53 (tumor protein p53): (Larval:Protruding-mouth, RT-PCR) PMID:40097701; (Larval:Day 4, RT-PCR) PMID:40097701
- casp9 (caspase 9, apoptosis-related cysteine peptidase): (Larval:Day 4, RT-PCR) PMID:40097701
- cdkn1a (cyclin dependent kinase inhibitor 1A): (Larval:Protruding-mouth, RT-PCR) PMID:40097701
- baxa (BCL2 associated X, apoptosis regulator a): (Larval:Day 4, RT-PCR) PMID:40097701
- mdm2 (MDM2 proto-oncogene): (Larval:Protruding-mouth, RT-PCR) PMID:40097701
- pdgfrb (platelet-derived growth factor receptor, beta polypeptide): (Larval:Day 4, RNA in situ) PMID:31199900; (Hatching:Long-pec, RNA in situ) PMID:34400136
- casp3a (caspase 3, apoptosis-related cysteine peptidase a): (Larval:Day 4, RT-PCR) PMID:40097701
